Organism: Homo sapiens
Source: miEAA, miRPathDB Reactome mature

microRNAs (10):
- hsa-miR-134-5p
- hsa-miR-193b-3p
- hsa-miR-3118
- hsa-miR-3945
- hsa-miR-4253
- hsa-miR-4513
- hsa-miR-6765-5p
- hsa-miR-6855-3p
- hsa-miR-6862-5p
- hsa-miR-888-3p

microRNA set: Leading Strand Synthesis
